# Chronic ear infection

Organism: Homo sapiens
Source: Enrichr library DisGeNET
Set type: genes associated with a disease
Resource: https://www.disgenet.org

Genes (62):
- DNAL1 (dynein axonemal light chain 1)
- BLNK (B cell linker)
- IQSEC2 (IQ motif and Sec7 domain ArfGEF 2)
- ROR2 (ROR family WNT receptor 2)
- CXCR5 (C-X-C motif chemokine receptor 5)
- TBL2 (transducin beta like 2)
- CD79A (CD79a molecule)
- GP1BB (glycoprotein Ib platelet subunit beta)
- FGFR2 (fibroblast growth factor receptor 2)
- CD79B (CD79b molecule)
- TNFRSF13C (TNF receptor superfamily member 13C)
- RFC2 (replication factor C subunit 2)
- LRRC8A (leucine rich repeat containing 8 VRAC subunit A)
- PRKCD (protein kinase C delta)
- TGDS (TDP-glucose 4,6-dehydratase)
- DNAI1 (dynein axonemal intermediate chain 1)
- TNFRSF13B (TNF receptor superfamily member 13B)
- PIK3R1 (phosphoinositide-3-kinase regulatory subunit 1)
- WIPF1 (WAS/WASL interacting protein family member 1)
- NXN (nucleoredoxin)
- GTF2I (general transcription factor IIi)
- LIMK1 (LIM domain kinase 1)
- IGHM (immunoglobulin heavy constant mu)
- NFKB2 (nuclear factor kappa B subunit 2)
- ARVCF (ARVCF delta catenin family member)
- DOCK8 (dedicator of cytokinesis 8)
- IGLL1 (immunoglobulin lambda like polypeptide 1)
- STAT3 (signal transducer and activator of transcription 3)
- TAPBP (TAP binding protein)
- AK2 (adenylate kinase 2)
- WAS (WASP actin nucleation promoting factor)
- GATA2 (GATA binding protein 2)
- RREB1 (ras responsive element binding protein 1)
- MS4A1 (membrane spanning 4-domains A1)
- JMJD1C (jumonji domain containing 1C)
- FMR1 (fragile X messenger ribonucleoprotein 1)
- DEAF1 (DEAF1 transcription factor)
- HIRA (histone cell cycle regulator)
- CLIP2 (CAP-Gly domain containing linker protein 2)
- TAP1 (transporter 1, ATP binding cassette subfamily B member)
- RAI1 (retinoic acid induced 1)
- NFKB1 (nuclear factor kappa B subunit 1)
- RUNX2 (RUNX family transcription factor 2)
- UFD1 (ubiquitin recognition factor in ER associated degradation 1)
- SEC24C (SEC24 homolog C, COPII component)
- TNFSF12 (TNF superfamily member 12)
- CD81 (CD81 molecule)
- FGFR3 (fibroblast growth factor receptor 3)
- FLII (FLII actin remodeling protein)
- CD19 (CD19 molecule)
- BAZ1B (bromodomain adjacent to zinc finger domain 1B)
- ICOS (inducible T cell costimulator)
- BTK (Bruton tyrosine kinase)
- TCF3 (transcription factor 3)
- ALMS1 (ALMS1 centrosome and basal body associated protein)
- TAP2 (transporter 2, ATP binding cassette subfamily B member)
- CR2 (complement C3d receptor 2)
- TBX1 (T-box transcription factor 1)
- DNAAF2 (dynein axonemal assembly factor 2)
- GTF2IRD1 (GTF2I repeat domain containing 1)
- ELN (elastin)
- COMT (catechol-O-methyltransferase)
